Organism: Mus musculus
Source: RegNetwork

Targets (93):
Tcea1 Clp1 Supt4a Cstf3 Sugp1 Snrnp200 Polr2k Prpf8 Snrnp40 Tbp Snrpd1 Sf3b5 Prpf4 Ell Smc1a Sf3b1 Cdc40 Dhx9 Ccnh Cebpd Prpf6 Polr2j Snrpg Polr2e Ncbp2
Polr2l Gtf2h4 Hnrnpu Gtf2b Gtf2h3 Snrpd3 Mettl3 Eloa Polr2i Cpsf2 Nelfe Cpsf3 Sf3b2 Srsf1 Taf4 Cpsf7 Polr2b Hnrnpa0 Dhx38 Ctdp1 Gtf2e1 Ercc2 Polr2d Hnrnpf U2af2
Sf3b6 Sf3a1 Srsf11 Nelfb Sf3b3 Mnat1 Supt5 Polr2f Rngtt Gtf2a1 Cdk7 Cstf2 Snrpf Hnrnpa2b1 Atf7ip Ncbp1 Cpsf1 Lsm2 Sf3a3 Upf3b Taf6 Sf3b4 Taf9 Taf1 Snrnp70
Eloc Snrpa1 Rnmt Ccnt1 Pcbp1 Srsf6 Ercc3 Ccar1 U2af1 Eftud2 Elob Rbm5 Polr2g Hnrnpul1 Srsf9 Polr2h Pcbp2 Gtf2f2

Regulator: Gtf2f1 (general transcription factor IIF, polypeptide 1)
